GO term: pointed-end actin filament capping
Species: Xenopus tropicalis
Database: Gene Ontology annotations
Description: The binding of a protein or protein complex to the pointed (or minus) end of an actin filament, thus preventing the addition, exchange or removal of further actin subunits.
Identifier: GO:0051694
Synonyms: minus-end actin filament capping activity; minus-end F-actin capping activity; pointed-end actin capping activity; pointed-end F-actin capping activity
Parent terms: is a actin filament capping
Aspect: biological process
Evidence codes: IEA electronic annotation

Genes annotated directly: acts upstream of or within, IEA (7):
- lmod1 (leiomodin 1)
- lmod2 (leiomodin 2)
- lmod3 (leiomodin 3)
- tmod1 (tropomodulin 1)
- tmod2 (tropomodulin 2)
- tmod3 (tropomodulin 3)
- tmod4 (tropomodulin 4)
